GO term: positive regulation of tissue remodeling
Species: Homo sapiens
Database: Gene Ontology annotations
Description: Any process that activates or increases the frequency, rate, or extent of tissue remodeling.
Identifier: GO:0034105
Synonyms: positive regulation of tissue remodelling
Parent terms: is a regulation of tissue remodeling; is a positive regulation of multicellular organismal process
Regulates: positively regulates tissue remodeling
Child terms with annotated genes: positive regulation of connective tissue replacement (11); positive regulation of blood vessel remodeling (6)
Aspect: biological process
Evidence codes: IC inferred by curator

Genes annotated directly (6):
- IL18 (interleukin 18): involved in, IC PMID:16482511
- IL12B (interleukin 12B): involved in, IC PMID:16482511
- IL2 (interleukin 2): involved in, IC PMID:16482511
- IL15 (interleukin 15): involved in, IC PMID:16482511
- IL23A (interleukin 23 subunit alpha): involved in, IC PMID:16482511
- IL21 (interleukin 21): involved in, IC PMID:16482511

Further genes annotated to more specific terms (16):
- MIR27B (microRNA 27b)
- MIR195 (microRNA 195)
- MIR20A (microRNA 20a)
- MIR143 (microRNA 143)
- TMBIM1 (transmembrane BAX inhibitor motif containing 1)
- MIR34B (microRNA 34b)
- MIR34A (microRNA 34a)
- MIR214 (microRNA 214)
- MIR199A1 (microRNA 199a-1)
- MIR16-1 (microRNA 16-1)
- HRG (histidine rich glycoprotein)
- MIR15B (microRNA 15b)
- ROCK1 (Rho associated coiled-coil containing protein kinase 1)
- MIR17 (microRNA 17)
- ROCK2 (Rho associated coiled-coil containing protein kinase 2)
- MIR34C (microRNA 34c)
